mitochondrial glycyl-tRNA aminoacylation
Drosophila melanogaster, Gene Ontology annotations

The process of coupling glycine to glycyl-tRNA in a mitochondrion, catalyzed by glycyl-tRNA synthetase. In tRNA aminoacylation, the amino acid is first activated by linkage to AMP and then transferred to either the 2'- or the 3'-hydroxyl group of the 3'-adenosine residue of the tRNA.

Identifier: GO:0070150
Parent terms: is a glycyl-tRNA aminoacylation; is a tRNA aminoacylation for mitochondrial protein translation
Aspect: biological process
Evidence codes: IBA biological aspect of ancestor

Genes annotated directly (1):
- GlyRS (Glycyl-tRNA synthetase): involved in, IBA
